Pathway: Pantothenate and CoA Biosynthesis
Species: Homo sapiens
Database: SMPDB, Enrichment Map gene sets
Identifier: SMP0000027

Genes (6):
- COASY (Coenzyme A synthase)
- ENPP1 (ectonucleotide pyrophosphatase/phosphodiesterase 1)
- PANK1 (pantothenate kinase 1)
- PPCDC (phosphopantothenoylcysteine decarboxylase)
- PPCS (phosphopantothenoylcysteine synthetase)
- VNN1 (vanin 1)
